Organism: Homo sapiens
Source: miEAA, miRWalk GO mature

microRNAs (11):
hsa-let-7b-5p, hsa-miR-1-3p, hsa-miR-125b-5p, hsa-miR-16-5p, hsa-miR-192-5p, hsa-miR-26b-5p, hsa-miR-29a-3p, hsa-miR-324-5p, hsa-miR-335-5p, hsa-miR-9-5p, hsa-miR-98-5p

microRNA set: GO0005152 interleukin 1 receptor antagonist activity
